# pdx1

Organism: Danio rerio
Source: FishEnrichr library GO Biological Process 2018
Set type: genes annotated to a Gene Ontology biological process

Genes (9):
meis3, si:ch211-130m23, epas1b, klf4, pparda, hif1al, klf1, ldb1a, epas1a
